microRNA set: MDC1-AS1
Species: Homo sapiens
Database: miEAA, NPInter mature

microRNAs (9):
hsa-miR-139-3p, hsa-miR-185-3p, hsa-miR-216a-3p, hsa-miR-329-3p, hsa-miR-362-5p, hsa-miR-3681-3p, hsa-miR-4644, hsa-miR-489-3p, hsa-miR-490-3p
